Disease: autosomal recessive spinocerebellar ataxia 10
Species: Rattus norvegicus
Database: Rat Genome Database disease ontology annotations
Description: An autosomal recessive cerebellar ataxia that is characterized by ataxia, dysarthria, nystagmus and marked cerebellar atrophy, has material basis in mutation in the ANO10 gene.
Identifier: DOID:0050999
Synonyms: SCAR10
Parent terms: is a autosomal recessive cerebellar ataxia
Evidence codes: ISO sequence orthology

Genes annotated directly (1):
- Ano10 (anoctamin 10): ISO from OMIM; ISO from ClinVar PMID:16199547
